Organism: Xenopus laevis
Source: Gene Ontology annotations
Aspect: biological process
Evidence codes: IEA electronic annotation

Genes annotated directly (2):
- bin3.S (bridging integrator 3 S homeolog): acts upstream of or within, IEA
- bin3.L (bridging integrator 3 L homeolog): acts upstream of or within, IEA

Further genes annotated to more specific terms (25):
adprhl1.S app.L ccdc88c.L cd63.L clk1.L ctnnb1.L dcaf13.L fgf1.L fgf4.L flrt3.S foxi1.L ier3ip1.L impact.L llph.S mak.L mustn1.L ninj1.L ninj1.S otx2.S plxna3.L rab5a.L smad2.S sox9.S tsku.L tsku.S

GO term: developmental growth
The increase in size or mass of an entire organism, a part of an organism or a cell, where the increase in size or mass has the specific outcome of the progression of the organism over time from one condition to another.
Identifier: GO:0048589
Parent terms: is a growth; part of developmental process
Child terms with annotated genes: organ growth (5); tissue regeneration (3); developmental cell growth (8); developmental growth involved in morphogenesis (18)
